slp2-RA
Drosophila melanogaster, TFLink, small- and large-scale evidence

Targets (82):
aay, Asator, Bdp1, Boot, Bulli, CBP, CenG1A, CG10147, CG10373-RA, CG10747, CG11180, CG11180-RA, CG11309, CG1142, CG1275, CG12929, CG12929-RA, CG12929-RB, CG13501, CG15120, CG15120-RA, CG31149-RA, CG3776, CG42360, CG42361,
CG42361-RA, CG42613, CG4496, CG4707, CG6565, CG7632, CG7737, CG8036, CG8353, CG8360, CG8372, dnc, dp22, Dus2, Dysb, Elp5, Ent2, Fbxl4, Fer1HCH, Fer1HCH-RB, Fer2LCH, fok, fray, Gprk2, HmgZ,
hpo, ire-1-RC, Ire1, Jwa, Lon, Mpc1, Mppe, mRpS23, Pal1, Pdrg1, pds5, ph-p, Phs, PIG-F, PlexB, PNPase, prage, Pss, px, px-RC, Pyroxd1, RpL19, RpL24, RpL31, RpS3A,
RpS4, Sesn, sp3, Tina-1, mTor, Trmt6, Vha68-1
